Gene set: Hallucinations
Species: Homo sapiens
Database: Enrichr library DisGeNET
Set type: genes associated with a disease
Resource: https://www.disgenet.org

Genes (71):
ABCA7, ABCB1, ALDH3B1, ALDH5A1, APOE, APP, ARHGEF9, ARSA, ATP13A2, BCKDHA, BCKDHB, BCS1L, C9orf72, CCK, CCKAR, COMT, CPOX, CTSH, CYP27A1, DAOA, DBT, DISC2, DNAJC6, DRD1, DTNBP1,
ECM1, ERBB4, FOXP2, GRN, HCRT, HLA-DQB1, HLA-DRB1, HOMER1, HSD17B10, HTR6, JPH3, MAPT, MOG, MT-CO1, MT-CO2, MT-CO3, MT-ND1, MT-ND4, MT-ND5, MT-ND6, MT-TF, MT-TH, MT-TL1, MT-TQ, MT-TS1,
MT-TS2, MT-TW, NDP, P2RY11, PPT1, PRDM8, PRNP, PSEN1, PSEN2, PVALB, SLC6A19, SLC6A4, SNCA, SORL1, TBC1D9, TBP, TNFSF4, TOMM40, TREM2, TTC19, ZNF365
